SOD1
Homo sapiens, miEAA, miRTarBase mature

microRNAs (4):
hsa-miR-197-3p hsa-miR-206 hsa-miR-377-3p hsa-miR-378a-3p
